detection of hypoxic conditions in blood by carotid body chemoreceptor signaling
Gallus gallus, Gene Ontology annotations

The process in which information about a lack of oxygen are received and are converted to a molecular signal by chemoreceptors in the carotid bodies.

Identifier: GO:0003029
Synonyms: detection of hypoxic conditions in blood by carotid body chemoreceptor signalling
Parent terms: is a detection of hypoxic conditions in blood by chemoreceptor signaling; part of regulation of systemic arterial blood pressure by carotid body chemoreceptor signaling
Aspect: biological process
Evidence codes: IEA electronic annotation

Genes annotated directly (1):
- KCNK3 (potassium two pore domain channel subfamily K member 3): involved in, IEA
